Organism: Homo sapiens
Source: Harmonizome dataset HMDB Metabolites of Enzymes
Set type: metabolite
Association: protein-metabolite associations by manual literature curation
Measurement: association by literature curation

Genes (57):
- ABCA7 (ATP binding cassette subfamily A member 7)
- ACER1 (alkaline ceramidase 1)
- ACER2 (alkaline ceramidase 2)
- ASAH1 (N-acylsphingosine amidohydrolase 1)
- ASAH2 (N-acylsphingosine amidohydrolase 2)
- ASAH2B (N-acylsphingosine amidohydrolase 2B)
- B3GALT5 (beta-1,3-galactosyltransferase 5)
- B3GNT5 (UDP-GlcNAc:betaGal beta-1,3-N-acetylglucosaminyltransferase 5)
- CD1A (CD1a molecule)
- CD1B (CD1b molecule)
- CD1C (CD1c molecule)
- CD1D (CD1d molecule)
- CD1E (CD1e molecule)
- CERS1 (ceramide synthase 1)
- CERS5 (ceramide synthase 5)
- CERT1 (ceramide transporter 1)
- CPTP (ceramide-1-phosphate transfer protein)
- ENPP7 (ectonucleotide pyrophosphatase/phosphodiesterase 7)
- GALC (galactosylceramidase)
- GBA1 (glucosylceramidase beta 1)
- GBA2 (glucosylceramidase beta 2)
- GBGT1 (globoside alpha-1,3-N-acetylgalactosaminyltransferase 1 (FORS blood group))
- GLTP (glycolipid transfer protein)
- GLTPD2 (glycolipid transfer protein domain containing 2)
- GM2A (ganglioside GM2 activator)
- GPAA1 (glycosylphosphatidylinositol anchor attachment 1)
- KLRB1 (killer cell lectin like receptor B1)
- LBP (lipopolysaccharide binding protein)
- NPC2 (NPC intracellular cholesterol transporter 2)
- PIGA (phosphatidylinositol glycan anchor biosynthesis class A)
- PIGB (phosphatidylinositol glycan anchor biosynthesis class B)
- PIGC (phosphatidylinositol glycan anchor biosynthesis class C)
- PIGF (phosphatidylinositol glycan anchor biosynthesis class F)
- PIGG (phosphatidylinositol glycan anchor biosynthesis class G (EMM blood group))
- PIGH (phosphatidylinositol glycan anchor biosynthesis class H)
- PIGK (phosphatidylinositol glycan anchor biosynthesis class K)
- PIGL (phosphatidylinositol glycan anchor biosynthesis class L)
- PIGM (phosphatidylinositol glycan anchor biosynthesis class M)
- PIGN (phosphatidylinositol glycan anchor biosynthesis class N)
- PIGO (phosphatidylinositol glycan anchor biosynthesis class O)
- PIGP (phosphatidylinositol glycan anchor biosynthesis class P)
- PIGQ (phosphatidylinositol glycan anchor biosynthesis class Q)
- PIGS (phosphatidylinositol glycan anchor biosynthesis class S)
- PIGT (phosphatidylinositol glycan anchor biosynthesis class T)
- PIGU (phosphatidylinositol glycan anchor biosynthesis class U)
- PIGV (phosphatidylinositol glycan anchor biosynthesis class V)
- PIGW (phosphatidylinositol glycan anchor biosynthesis class W)
- PIGX (phosphatidylinositol glycan anchor biosynthesis class X)
- PIGY (phosphatidylinositol glycan anchor biosynthesis class Y)
- PIGZ (phosphatidylinositol glycan anchor biosynthesis class Z (Gwada blood group))
- PLEKHA8 (pleckstrin homology domain containing A8)
- PLEKHA8P1 (pleckstrin homology domain containing A8 pseudogene 1)
- SMPD1 (sphingomyelin phosphodiesterase 1)
- SMPD2 (sphingomyelin phosphodiesterase 2)
- SMPD3 (sphingomyelin phosphodiesterase 3)
- SMPD4 (sphingomyelin phosphodiesterase 4)
- UGCG (UDP-glucose ceramide glucosyltransferase)

Gene set: Tetrahexosylceramide (d18:1/20:0)
Link: http://www.hmdb.ca/metabolites/HMDB04962
